microRNA set: GO0060561 apoptotic process involved in morphogenesis
Species: Homo sapiens
Database: miEAA, miRWalk GO mature

microRNAs (11):
- hsa-miR-149-5p
- hsa-miR-186-5p
- hsa-miR-193b-3p
- hsa-miR-24-3p
- hsa-miR-26b-5p
- hsa-miR-296-5p
- hsa-miR-335-5p
- hsa-miR-34a-5p
- hsa-miR-766-3p
- hsa-miR-877-3p
- hsa-miR-93-3p
